Disease: neurodevelopmental disorder with hypotonia, epilepsy, and absent speech
Species: Homo sapiens
Database: Rat Genome Database disease ontology annotations
Description: An autosomal recessive intellectual developmental disorder characterized by infantile hypotonia, profoundly impaired motor and cognitive development, absent speech, and early-onset seizures that has material basis in homozygous or compound heterozygous mutation in the UNC13A gene on chromosome 19p13.
Identifier: DOID:0061252
Parent terms: is a autosomal recessive intellectual developmental disorder
Evidence codes: IAGP association of genotype and phenotype

Genes annotated directly (1):
- UNC13A (unc-13 homolog A): IAGP from ClinVar; IAGP from OMIM; IAGP from ClinVar PMID:25741868
